# PMC8020666-pnas.2015855118.sd07.xlsx-monkey DE NC4-List Of Genes Up-Regulated In AAMs As Compared To Apes At Baseline Using Cells Tha Have Been In Culture With No Treatment For 4 Hours

Organism: Homo sapiens
Source: Enrichr library Rummagene signatures
Set type: gene sets mined from supplementary tables of open-access papers
Resource: https://rummagene.com/

Labelled up (251):
A4GALT, ABCA1, ABCB11, ABHD6, ACTRT3, ADAM9, ADGRG5, ADIPOR1, ADNP2, ADRM1, AFAP1L2, AGPS, AIM2, ALAS2, ALOX5AP, AMFR, ANXA3, APBB2, APCDD1, ARHGEF5, ARL4D, ATF4, ATG2A, ATP5PO, B3GALNT1,
B3GLCT, B4GALT2, BCAT1, BCL2L1, BCL2L13, BCL7B, BEND7, BLM, BMPR1B, BST2, C1GALT1C1, C2CD2L, CA9, CACNA1A, CALCRL, CAMLG, CAMP, CAPG, CASP7, CCND1, CCNT2, CDC25A, CEP112, CEP120, CHST5,
CHST6, CLPTM1L, CMBL, CNP, COL11A1, CPLANE1, CPNE2, CREG1, CSPG5, CTSK, CUL7, CYP26A1, CYSTM1, DDA1, DDX54, DENND2A, DENND5B, DESI1, DIRAS2, DLL3, DMGDH, DNAI3, DYNLRB2, EAF1, EFCC1,
EMILIN1, ENTPD3, ERCC6L2, ESF1, ESYT3, FAM184B, FANCC, FANCE, FBXL22, FBXO17, FBXO34, FER1L5, FES, FHL2, FHOD1, FKBPL, FRY, FUCA1, GALE, GCLM, GDF9, GLIS3, GLRB, GPBAR1, GPNMB,
GRIN2C, GRIPAP1, GTF2B, GZF1, HAS1, HHIPL1, HOPX, HOXB7, ILKAP, INPP5F, JPH2, KAZALD1, KBTBD8, KCNIP3, KCP, KLF1, KLHL42, LACTB, LAMA3, LCA5, LCAT, LDB3, LGALS3, LGALS3BP, LGMN,
LYPD1, MAG, MDM4, MED20, MEPCE, MINDY3, MMP10, MOV10, MRPS18A, MTCH2, MTCP1, MUC13, MUC19, MVB12A, MYO6, MYRF, NCKAP1L, NET1, NF2, NKD2, NLRX1, NOSTRIN, NOX1, NPTN, NT5C3A,
NUP155, NUPR1, OAZ1, OTOG, PAQR9, PARD3, PCDH1, PCDHGA12, PDCD1LG2, PDZRN3, PEBP1, PHKA1, PIK3CB, PITPNC1, PLBD1, PLPP2, PLVAP, POLR2D, PPP1R35, PWWP3A, RARB, RASL10A, RBKS, RDH12, RELL1,
REST, RHBDF1, RIBC1, RINT1, RIOX2, RNASE4, RNASE6, RNF34, RNF7, ROBO2, RPS6KC1, RTTN, SAMD9L, SCG5, SCUBE1, SEH1L, SEMA4A, SENP2, SEPTIN3, SERPINE2, SESN2, SGMS1, SH2D5, SIPA1L2, SLC12A4,
SLC25A16, SLC27A2, SLC2A10, SLC35A5, SLC35D2, SLC35G1, SLC47A1, SLC47A2, SLCO5A1, SMARCA5, SMIM7, SNX8, SOX5, SPR, SPRYD3, SQLE, ST3GAL4, ST7L, STK17B, SYNGR4, TBC1D23, TEC, TEDC1, TEKT2, THBS1,
THY1, TIE1, TLN2, TM6SF1, TM7SF3, TMEM87A, TNFSF13B, TOX2, TP73, TRIM24, TRIM72, TUT7, TXNDC16, UEVLD, UPP1, URGCP, VPS37A, WASL, WDR33, WRAP53, XPC, ZBTB32, ZBTB47, ZFYVE26, ZNF609,
ZNF711

Study: PMC8020666
